Set: complex phenotype early emb WBPhenotype:0001011
Species: Caenorhabditis elegans
Database: WormEnrichr library Phenotypes WormBase 2018
Set type: genes associated with a phenotype

Genes (32):
- dcn-1 (Defective in cullin neddylation protein 1)
- ooc-3 (Chloride channel CLIC-like protein 1)
- zig-11 (Ig-like domain-containing protein)
- saps-1 (Serine/threonine-protein phosphatase 6 regulatory subunit)
- ppfr-4 (Serine/threonine-protein phosphatase 4 regulatory subunit ppfr-4)
- srh-152 (pseudo)
- iff-1 (Eukaryotic translation initiation factor 5A;Eukaryotic translation initiation factor 5A-1;Translation elongation factor IF5A C-terminal domain-containing protein)
- zyg-11 (Early embryogenesis protein zyg-11)
- pph-4.1 (Serine/threonine-protein phosphatase 4 catalytic subunit 1)
- znf-593 (Zinc finger protein 593 homolog)
- F16B4.5 (Heterogeneous nuclear ribonucleoprotein A1)
- rps-27A (Ubiquitin-like protein 1)
- inx-14 (Innexin-14)
- spn-4 (RRM domain-containing protein)
- Y80D4G.1 (pseudo)
- cct-7 (T-complex protein 1 subunit eta)
- ntl-3 (NOT2/NOT3/NOT5 C-terminal domain-containing protein;Not3 domain-containing protein)
- ned-8 (Ubiquitin-like protein NEDD8)
- paa-1 (putative serine/threonine-protein phosphatase PP2A regulatory subunit)
- T12B5.9 (pseudo)
- plk-1 (Serine/threonine-protein kinase plk-1)
- tomm-40 (Mitochondrial import receptor subunit TOM40 homolog)
- let-70 (Ubiquitin-conjugating enzyme E2 2)
- C39B5.2 (F-box domain-containing protein)
- rab-5 (small monomeric GTPase)
- H06I04.3 (Putative rRNA methyltransferase;rRNA methyltransferase)
- F25H2.4 (MPN domain-containing protein)
- fbxa-59 (F-box domain-containing protein)
- Y37B11A.8 (pseudo)
- nhx-4 (Sodium/hydrogen exchanger)
- elc-1 (Elongin-C)
- car-1 (Protein LSM14 homolog car-1)
